Organism: Homo sapiens
Source: DoRothEA, low-confidence levels D and E
Confidence scale: A (highest, curated) to E (lowest, predicted from motifs or co-expression)

Confidence E, positive mode of regulation (883):
ZNF500, CPSF7, NCBP3, SOS1, NFATC3, IFT140, FAM9B, CYP4F11, ATP6V0A2, ZNF592, XPO4, CLN3, RIC8B, DAND5, RNASE6, WRN, RSF1, MYCBP2, UGGT1, TUT4, MYLK2, SYNRG, TIAM1, SALL2, COL28A1,
ZNF283, SINHCAF, ZNF518A, VMAC, ZNF142, USP1, RGS12, APBB1, CLEC4A, CGREF1, ZBTB11, TMEM40, TINF2, CNNM3, CNOT4, SMARCA4, ZBTB34, CIDEC, NMT2, SHQ1, PRKCSH, USP24, ELFN1, KRIT1, FLT1,
NUCB2, DENND5B, BTRC, DCDC1, EVA1C, PTCD3, SMC4, NOL8, TTF2, ABCC1, RANBP2, TMEM219, SUPT20H, POLA1, SLC30A5, GPATCH2L, PEX14, HEATR6, TUBGCP3, CLOCK, HECTD1, ZC3H14, ZNF148, KAT14, EIF2AK1,
DOCK8-AS1, RAD50, CCDC93, CNOT6, CYP20A1, HMG20A, CHEK2, GGCT, RAB3D, ZC3H7A, TCF3, ATP5IF1, TP53BP1, BDP1, ZFP57, BORA, INTS2, KLHL20, AKR1C1, TMEM184A, GPR143, RIF1, TAF4B, CEP192, NUP133,
EPG5, SYNJ1, METTL14, MTREX, VAMP1, ZFX, OLAH, AP4E1, ZNF623, OR2C1, ERCC4, TRIM34, HNRNPCL1, DAGLB, TNKS, PPIL2, SRCAP, DHX57, EXOSC10, APOBEC1, TMEM267, TMED8, LAG3, OTOG, TEX10,
NAV2, CSPP1, CELA3B, ZXDA, SLC2A5, HP1BP3, NCOR1, PDPK1, VCX3A, COG2, ZSCAN25, SMARCA5, EVI2A, ABR, CTR9, FRMD4A, CARS1, PURB, KIF1B, CAND1, ZNF197, NAA60, DCAF10, TRIP10, HNRNPU,
NIN, ZNF292, PCM1, ATM, ZNF407, PDZD2, LDHC, ANKRD28, ESCO1, HEATR1, PUM1, ZNF518B, UTP23, MTMR14, KAT6A, MTPAP, BRD10, SART3, CHCHD10, TXNRD2, GPR33, PRM3, MIA3, ZG16, KCNQ1,
KANK1, RC3H2, CUL4A, EPC1, BTBD7, RCAN3, KDM1B, GOLGB1, DCAF7, SUCO, RUSF1, CLASP2, IFT56, SLC23A2, CCDC27, MSGN1, PBRM1, IL3RA, MMP26, RADIL, ADGRE5, SERPINB6, MANSC4, CASP8AP2, RAB3GAP1,
MTCL1, SCIMP, MSL2, DSG1, ZFR, MTMR9, HELQ, ICE1, DNMT1, KMT2C, CMTR2, DHX9, RNF169, ZRSR2, ATRAID, MYL11, UQCRC2, MICAL3, LRRC58, TNFRSF10B, IAPP, GPSM3, TNPO3, IPO9, SNX19,
ZNF266, ATRX, NCOA3, EP300, LGALS9B, DNMT3B, CCDC144A, CNTRL, CASTOR1, TPP2, AFAP1, ARIH2, TUSC3, TOMM70, MISP, MSH6, UPB1, TM4SF5, WDR35, TBCCD1, LNPEP, SBNO1, TRIM32, TJP3, HSH2D,
PHIP, SENP1, MCM3AP, SPATA21, AKAP11, ARHGAP17, WDTC1, NEURL4, DDHD1, STAG1, PREPL, ESF1, BANF2, EIPR1, CRKL, ZNF701, ZNF441, SLC39A10, OR7E24, ANKIB1, H2BC5, C1QL3, RABEP1, RBBP5, TMPRSS9,
CSNK1G1, SEZ6, OR10A2, ZNF644, FOXA2, SUGP2, HUWE1, CWC22, KDM4C, CEP350, MYO15A, ERC1, METTL16, NCAPD3, CCDC154, BEND7, COG3, DCP1A, TAF4, LTN1, DEFB135, MPHOSPH8, U2SURP, TOGARAM1, HADHB,
TOPBP1, DDX20, EQTN, EPN2, ADNP, C2orf42, MYO9A, FBXW2, ARID4B, DEPDC5, C16orf54, SLC25A33, QTRT2, PDCD6, MLH3, NUP160, ZNF91, LARS1, ZNF81, AZU1, ASCC3, TNFRSF19, SPIRE1, GOPC, LATS1,
TMEM131, JAGN1, ATR, MPRIP, INTS8, CACNA2D4, ARID1A, KIF13B, LPAR5, SCARA5, STK4, OTOA, KAT6B, MDN1, RNF20, PHACTR4, ALS2, PRR14L, PCSK4, KSR1, ZBTB8A, PROSER1, PAXIP1, CEP63, POLR3A,
OSBPL1A, SMG7, SMC3, GPATCH8, ZSCAN10, GIT2, UTP14C, UTP20, MTO1, RRM1, FGR, R3HDM4, ZNF37A, SMPD1, PRKAR1B, BAHD1, SHPRH, SMG1, ZNF347, GPR78, UBXN7, BICDL2, MIER3, USE1, ZNF70,
SLF2, UMOD, FASTKD5, HRH1, ZNF891, ONECUT3, APC, ZNF317, KMT2A, LETM1, FRS2, INS-IGF2, PCNX1, ELK4, SGSM2, CHID1, VAPB, DNAJC16, KIF13A, RFX7, DAPK3, ANKS3, TRRAP, NSMAF, WDR7,
SAT2, TNFRSF9, CDK13, DROSHA, AADACL3, ZNF829, CEP20, TRIM44, PLCB4, AASDH, THOP1, ZSCAN29, OR10H5, ZAR1L, RBL1, EPC2, UBE4A, ANKLE1, RBBP4, EIF4ENIF1, INO80, RRP1B, NSD2, ZSCAN20, ATG16L1,
ZC3H13, UPF2, UPF1, PURA, RAB11FIP4, ZKSCAN5, LSM2, TAF1, WDR37, SNX10, HELZ, HNRNPC, DSTYK, TNFRSF8, HIVEP1, SCAF11, ANKFY1, SELENOM, TMEM268, NFXL1, LRIF1, MTX3, GPD1L, TNRC18, SMARCC1,
FAM120C, DGCR2, TCEANC, CLEC4G, MAP3K4, USP18, IPO8, NCBP1, TASOR2, GZMM, ALKBH8, ZNF397, NFATC2IP, CEP104, VARS2, MRTFB, ZNF41, THOC5, BMP2, SLC7A1, MED23, ABHD3, USP8, NSD1, KRR1,
BCL2L13, SP1, MCM8, ZZZ3, VPS50, CAMSAP3, RPL27A, PABPN1, SYT9, SUPT16H, TMIGD2, ATP2A1, TADA3, GRIP2, CELA3A, KCTD13, ZNF322, ZXDB, COMP, ZNF232, AGO3, GLOD4, XKR8, TUBGCP4, CAMSAP1,
PNP, FAM193A, GLIS2, ZNF507, SON, CBL, ZNF236, SAMD11, CHD9, SLC2A14, TOPORS, THRAP3, NIPBL, SREK1, BORCS8-MEF2B, PRTN3, RPL32, SH3BP5, TSN, TPST2, MICB, SLC4A1AP, ENTREP2, ZFAND4, PKN2,
GOSR1, ZMYM4, UBOX5, EYA3, MASP2, SMIM24, ZNF555, KCNJ11, OTUD3, SMC1A, BCR, KDM5A, TMEM129, SMIM22, AKAP10, PRP4K, ACVR2B, FKBP15, CTCF, CTNS, PRDM2, PIK3C3, FBXO42, VIRMA, XPO7,
BRME1, COMT, ZMYM2, FERRY3, TAOK1, TTI1, SETX, MCPH1, CACNB2, DCAF1, SNX13, SMAD4, VCX, OR1E1, SLC25A22, LDLR, UBN2, RASSF2, CALML3, N4BP2L2, CDRT15L2, MYOCD, ZNF320, AP1B1, HLA-DRB1,
PARG, QSER1, MED15, ALDH4A1, DNMT3A, CEP89, CNOT1, SACM1L, UBXN2B, AQR, GRIN3B, SMARCAD1, DYRK1A, ZNF24, EP400, APBA3, POLN, PLB1, RNF214, LUC7L, NPPA, NEMF, WAPL, FCF1, NUP155,
CDKN2A, RPAP2, ELP1, TCN2, ZNF106, GTF3C3, PRAG1, ZNF543, SLC35E2B, PIK3R4, OR52E8, SPATA31H1, TCF20, NCOA6, SLC25A52, ATXN7L3B, ITGA8, WASHC4, CRNKL1, TM9SF4, DVL2, ARID1B, UBP1, SARM1, UBE3A,
CFAP298, PDSS1, IDH3B, TMEM80, WDR36, IGF2, FAN1, CEPT1, OBI1, RPRD2, IDUA, KANSL2, PDLIM2, DDI2, NOM1, CPZ, RNMT, MBTPS1, CDC23, CREBBP, ZNF611, ERCC6L2, TBC1D14, GMEB1, SP4,
CYTH3, CHST12, DCTN6, OSBPL10, ZNF136, MRI1, PIGM, CELF1, ASH1L, ALG11, YLPM1, BOD1L1, TMTC1, SLC46A1, ARL14EP, CREB1, USP34, APPBP2, TRPV2, TGFBR3L, PRKDC, ZNF638, ICE2, THOC2, RNF138,
BDNF, SPATA13, NR2C2, SMCR8, TMC2, EDRF1, ACER2, ADTRP, USHBP1, SIRT3, PDS5B, WHR1, TGFBRAP1, ZNF562, HERC1, BAZ1B, DOCK8, EARS2, ZNHIT6, TRIP11, WRAP53, ZNF708, KANSL1, DDX6, BRPF3,
LZTS1, ZNF354C, TMEM184C, KIAA0586, TAOK2, ANAPC1, MICALL2, RNF151, LSM14A, ZBED4, FOCAD, CHD8, THTPA, AGO4, PIP4K2B, KAT7, UBE2O, CDK12, RTBDN, MIER2, HOXA3, LONP2, RFC1, BRD4, TNFRSF17,
CHD5, RIPOR2, RALGAPB, LMNB2, BPTF, PLK5, ADAR, ACTL9, NFATC4, NOL7, THUMPD1, TCF12, DEFB119, MTOR, ZNF318, HERC2, KLHL9, NIPA2, HPCAL1, UTP25, NEK4, SPG11, HADHA, PCNX4, AASDHPPT,
VCX3B, TTLL3, KLHL42, ZSCAN12, ZNF221, BIRC6, EMC1, FAM120B, RANGRF, PLRG1, GABPA, USF3, GEMIN5, KRTAP5-1, FUT6, PRR36, HPS4, SLC17A2, TPR, VGLL4, GIGYF2, HNRNPUL2, DHRS7B, NSUN2, BICRAL,
GRPR, PNPLA2, TRIM63, MED1, EDDM3B, UTP6, ZNF398, ZNF45, KANK2, DCLRE1C, DCAF17, TMC7, KPNA6, CFAP74, ZNF268, DECR2, TAF1A, ARHGAP45, RBM26, PLD6, REST, PUS7L, TRAPPC11, PPHLN1, MORC2,
DDX39A, PUM2, CDH18, KMT5B, MTRNR2L4, KIF3A, CCL25, TRPM7, LY6G6C, KLHDC10, SREBF1, CCDC73, IPO7, ERAL1, ZBTB40, FRYL, PAX6, ZNF146, ARHGEF11, ATF7IP, RNF111, CIB3, VPS13D, TFCP2, TSPAN16,
LDB2, MICAL2, AP3M1, CALML6, FBN3, TNFRSF13B, EIF2AK4, NIPAL3, GRM7, WDFY3, TASOR, MTCL2, KIDINS220, GSTT2B, SCAF8, VPS13C, PPARG, GREB1, SETD2, SDAD1, VPREB1, TGS1, SZRD1, ARHGEF10L, CKAP5,
SLC30A3, SOCS7, ZFYVE26, SERPINF2, ZCCHC4, GPRC5A, KIF17, CEP85, RRN3, KDM4A, CNOT10, FAM13B, ZNF549, MSANTD4, MTMR3, LTA, FHIP2B, CCM2L, ZNF470, TMEM236, NHERF2, ANKRD17, SEC14L5, NPW, LDAF1,
TRIM24, ASXL2, EXD2, TERF2, MTNAP1, NUP205, FSCN1, ZNF532

Transcription factor: MGA (MAX dimerization protein MGA)
